# tbxta (T-box transcription factor Ta)

Organism: Danio rerio
Source: TFLink, small- and large-scale evidence

Targets (21):
-, bif1.1, eve1, figla, gata2a, kirrel2, larp6b, lgals1l1, lypd6b, msgn1, ntn5, pphln1, ppp1r3ca, prkcbb, siah1, snai1a, sulf1, sult6b1, tll1, ubl3b, ventx
